Organism: Mus musculus
Source: miEAA, miRPathDB GO Biological process mature

microRNAs (5):
- mmu-miR-142a-5p
- mmu-miR-186-5p
- mmu-miR-1a-3p
- mmu-miR-206-3p
- mmu-miR-222-3p

microRNA set: regulation of DNA replication
